Transcription factor: NKX6-1 (NK6 homeobox 1)
Species: Homo sapiens
Database: DoRothEA, low-confidence levels D and E
Confidence scale: A (highest, curated) to E (lowest, predicted from motifs or co-expression)

Confidence E, positive mode of regulation (831):
TMEM41B, HNF1B, LHX8, CDK8, OCLN, TMEM254, TECTA, SEC13, NFE2L2, GSTO2, NRCAM, ADGRG2, ADD1, GALK2, PIK3C2A, TLR8, TPBG, BCAR3, CCR9, ARHGAP10, SLC25A52, FRMD3, ZFP69, NFIB, CLCNKA,
TBR1, INS, MAP3K5, ANKRD18A, OR4L1, ELAVL2, PLXNA4, ALDOB, LRRN3, ARHGEF10L, GDF5, BLOC1S6, ZBTB40, TMEM17, A2ML1, AKR1C1, SSX2IP, KRT6A, ETNK1, SUPT20H, BST1, SLC22A14, KLRF2, RAPGEF4, EPAS1,
ZC3H12C, SYT16, GIPC2, WNT7A, RAG1, HDIP1, TAS2R46, AP1G1, MMP3, ERGIC2, KLRC2, ASB14, FBXO9, LPP, RAPGEF3, TBC1D2B, BMX, ROGDI, ATP1A1, CANX, DOCK9, NRBP1, WAS, GPATCH8, LRIT3,
FRMD4A, QTMAN, RAB40A, OR6N1, DST, PRMT5, PCDHB13, SETD5, PGBD1, KATNBL1, MAP4K4, MAP2K7, ERI3, ANKRD13A, STPG1, HACE1, TRNT1, CEACAM21, GALNT1, OSBPL8, MAPK10, TLR1, CD300LD, VPS41, JAZF1,
OR8U1, SEPTIN7, ATP6AP2, OR6T1, CBLN1, GRM7, EXOC4, GABRR1, OR6C65, FAM231A, ACTR2, EBLN1, TMEM94, FAM149A, EWSR1, ZNG1E, FBXW10B, PLEKHA2, PDRG1, MBD5, TPH2, CDH10, GIMAP1-GIMAP5, SLC22A10, ZNF175,
SH3RF1, CDKL1, C4orf36, BTBD8, ST18, SPRR3, CCDC172, SULT1B1, LINGO2, MS4A3, CLDN14, HOXD8, CCDC102B, RNF125, ADD3, GEMIN6, PRM1, ATF7IP2, OR4C15, PKD2, TUBD1, RFFL, SCAPER, BNC2, DCX,
C10orf120, EDAR, ZMAT1, POC1B-GALNT4, ZBTB7C, EHBP1, CINP, MAP3K7, SAMD11, SNX12, DENND2D, EMX2, TRIM6, CERS6, PRKN, CCDC62, OR10Q1, BOK, TNRC6B, TBC1D23, IL13RA2, MTFMT, HRH1, SLC25A5, PHACTR3,
CLEC2D, ZNF385B, NGLY1, HERC5, MTSS1, FN1, ARHGAP28, OSBPL6, ZNF365, DOCK7, PRDX3, ACSS2, FIZ1, LSM5, PCMTD1, ROBO2, MAPRE2, FAM32A, GLYATL3, ZNF337, DAD1, C1S, TACR2, PEBP4, TMPRSS15,
PIEZO2, CPEB1, KDM3B, KLHL12, CLASP1, OSBP2, DTX2, ODAM, RFPL1, SMAD4, UVRAG, IFIT1, TM2D3, AKR1C3, KCTD3, PKP4, VARS2, RANGRF, ANAPC5, CASK, MRPL48, EPB41L5, ETFRF1, PMEPA1, BRD8,
NPEPPS, GPR176, SYNGR1, CMC1, PALLD, UBA3, SLC9A4, GPATCH2, SNTG1, DLGAP5, RBP3, MRO, OR2A5, RFPL2, GPR33, KRT13, KHDC1, AGTPBP1, FANCI, DPYD, HEATR5A, SUOX, ACSL1, DCBLD1, CDH12,
IL20RB, RAD17, GEMIN2, TCTA, ZC3H7B, OR4B1, SLC13A3, USP34, ZNF652, STS, SLAIN2, GRIP1, PLD5, NPAT, ALMS1, DYNC2I1, LARP4, FCGRT, FABP2, MRPL17, PPP6R3, TCF4, KLRK1, TAX1BP1, NWD1,
LMCD1, COL5A2, FHL2, AWAT2, TOMM7, AKAIN1, OR52D1, POSTN, SLC17A2, ITK, BBX, CDC25C, DCLRE1A, AGR2, PIK3R1, RBBP8, ADAMTS9, PSMD10, PKIA, MYLK3, TBL1XR1, TRIO, ZNF432, FOXJ3, SLA,
PRKAG1, ANKDD1B, ABRAXAS1, TTC39C, USP40, TGIF2, ZFX, ATL1, MT1B, GLIPR1, ACSM4, USP54, ARIH2, ZNF677, NCOA3, CST7, ATAD2B, CCDC186, TXNRD1, LRIT2, EXOC6, SETDB2, TNKS, SH2D4B, LGALS3,
SPATA16, XXYLT1, SLC5A12, NADK2, CHRM5, FAM153B, ASIC1, JAKMIP2, OR4C13, GHRHR, MXD1, BTBD7, BEX4, MATCAP2, U2AF1, SPINK8, SORBS2, ALG5, OR4K14, RC3H2, SLC1A3, PAPPA2, MMP7, OR52I1, BRAP,
WDR35, GNRH1, USP48, C10orf67, AKAP4, VPS54, FBXO47, RWDD2A, MTIF3, CXCL8, GPR65, TBCK, UBE2D3, EQTN, SLC15A5, RASSF7, CERKL, DMAC2, HTR3E, AMFR, ADH7, OGDHL, ZNF33B, ATP5F1E, CNTN4,
TOP2A, GUF1, PUM1, FKBP9, NOL4, MCTP2, KRT10-AS1, PRPF40A, GABBR1, AGR3, DKK4, SLC30A5, DPP10, FASTKD4, PITPNC1, MYO6, URI1, RPS6KL1, SORBS1, IHO1, BCL2L13, SCAND1, EMSY, COG5, PHOSPHO2,
PRR23D1, NOS1AP, DSG3, FAM216A, C10orf90, CCDC125, AGAP5, TRAPPC3L, GPBP1, DEFB114, ITPRID2, EIF4ENIF1, CROCC, MTERF2, CCDC7, NDUFAF4, IK, PSD4, RBM20, PRTG, EFCAB11, SLC9C1, WDHD1, GRM4, NIPSNAP3A,
TLN2, PCDHA7, EYS, MMP12, GALNT14, SLC48A1, RCHY1, SUN1, SLC26A10P, SVEP1, RBL2, DTNA, CALML3, ABCA4, RPS19, ATP11B, CLDN24, CARNMT1, PM20D2, BACH1, GHR, PRX, TEX11, RBM41, BRD2,
TPST2, FBXW10, ADCY7, TPSG1, DEFB105A, USP6NL, HMGCS1, SLC17A4, DZIP3, ADGRB3, MYO5B, MEI1, UBN1, B9D1, FAM135A, SMARCE1, MMP8, CEP78, MRTFB, EBLN2, ENTREP2, ABCG1, DENND5B, TSLIG3C, DMD,
SLCO1B3, PARP8, SH3BP5, LDLRAD2, TAOK1, HAS1, ATG5, PRR5L, MOG, POC1B, PDC, DIAPH3, RBM39, GPR68, MSMB, RFXANK, VWF, COL28A1, CSTF2T, CEP126, LSM6, HSD17B6, ZNF770, RFX3, MED23,
RAPGEF2, HS3ST5, OSGEPL1, MS4A1, ERBIN, C7orf33, ADH1C, P2RY13, NUB1, PCDHGA8, DORIP1, PRPS1L1, ZNF462, OR52A1, MMP9, SEL1L3, PCOTH, TMEM71, SULF1, CSNK2A2, LRP10, PATJ, MBNL2, MRGPRX2, OXSM,
PJVK, MACROD1, SH3GLB1, LCP1, SLC25A36, BTBD18, TMPRSS11B, DNHD1, ADARB2, TTC5, NSA2, IGSF10, PSD3, SERPINB9, SRCIN1, SAP30BP, NLRP11, RPP14, MESD, SLC16A12, LIMCH1, IRAK2, ELAVL1, ABCA5, DHRS7C,
ATP13A3, OR52L1, EHF, GIMD1, EIF4H, PAPOLG, LIMA1, MPP2, SIX1, UGT2B10, LDB2, ERG, GIMAP5, PTPN20, FRMD6, NT5C1B-RDH14, CAPRIN2, TMEM263, TBX18, CASZ1, SMC2, CHD2, UTY, IL23R, CIP2A,
TNFSF13, ALPK2, IQGAP2, CDKAL1, SPPL2C, CHRNA10, LCE1C, NF1, TLE4, H3C11, SATB2, NIPBL, MSI2, C12orf75, SPAG6, PFKM, BCLAF1, ZFPM2, TRIM24, SPRY2, DGKH, KRT4, TUSC3, VGLL4, OR8H3,
THOC2, IL19, SIT1, VCX2, ACTG2, UTP4, CLCNKB, ABCC11, ABI3BP, CFI, CSNK1G1, TBC1D7, ZYG11B, VWA2, FIRRM, WRN, ITGAM, PTPN12, LPAR5, NACA2, EPHB6, GART, FOXN3, NEMF, HYCC1,
GOLM1, ZNF285, KLB, FAM153A, ADGRV1, BCAS2, TNC, EID3, KCNAB1, GALNT15, NKX6-3, RSRC2, MBTD1, HEMGN, HOXB5, BIVM, IGSF5, CKAP5, DEPDC1, MSRB3, RNF19A, SEMA6A, UBL3, RAI14, NR2F2,
ITGA11, TEX38, SEMA6D, MEPE, FAS, TFEC, ARHGEF25, LYPD4, MIOS, KRT72, PAK6, C11orf97, KIF6, POLR3K, FERMT1, ZDHHC14, ADGRG5, OR2T5, SAMD9, EDEM2, ADAM21, SCGB2A2, C5orf63, TAS2R7, SEPTIN4,
CAV1, OTOGL, SCN2A, WDTC1, HIF1A, MEIS2, RAD52, GIMAP1, KIAA1217, TXNDC9, CRLS1, RNF6, SRSF5, ZNF335, STARD13, TOB1, ABLIM1, FH, DDOST, ZNF474, AMELY, OR5L2, USP9Y, RAB36, KLRC3,
TXNL1, NOSTRIN, TYRP1, LRRC19, C14orf93, AKR1C2, BBS1, GNG10, NTNG1, SOX5, TMEM165, NEBL, FAM111A, DCT, COL10A1, MORF4L2, CCDC191, BNIP1, SNX2, LGR6, TRPC3, RGS12, CEP295, SULT1E1, EIF3A,
CEP152, ENY2, DICER1, LUC7L2, CCBE1, ZC4H2, FNDC7, SLC6A19, OR51V1, ETS2, KLRC4, KTN1, CENPC, OR6C76, RGS22, OR4A47, MSS51, THOC1, STMN2, FAM47E, UXS1, FAM47E-STBD1, UBR3, CRYZL1, KLHL23,
ZNF844, ZNF232, TAB1, MUC21, BTAF1, VPS39, SPATA31G1, FRYL, RBFOX2, RABGGTA, ST13, ZFR2, OR13A1, RNFT1, KCNIP4, ADGRL2, EML1, MMP10, CRB1, STK17A, GABRR3, ACOT12, NLGN2, LRRC37A3, MYPN,
ELAPOR1, COL19A1, DCN, RDH13, FBXW7, RNF185, SGCD, PHGR1, SPARC, MON1B, UBAC2, BRWD1, OTOP3, PHOX2B, UHRF2, PARG, OR5L1, MARCHF1, OR8H2, OR2T29, NEK10, DDX11, MGAT4A, ONECUT2, TM4SF20,
CHD7, REEP5, CDAN1, MLEC, RCC2, FREM1, PELI1, RBMXL3, PLK4, CLIC5, MYH4, DNMBP, ALB, RBM17, FCHO2, SULT6B1, AMY2B, LAPTM4A, SYNE2, IRAK4, CDK15, RAB27B, CLEC17A, SEMA4D, USP31,
CEP135, KIF21A, CHD1, DHCR24, GJB6, PRDX1
